Organism: Homo sapiens
Source: ChEA3 tissue library, breast
Content: genes co-expressed with the factor in samples of this tissue

Co-expressed genes (300):
ZBTB6, LRRC37A16P, ERI2, OTUD6B, ZNF12, DHX40, GNA13, RABGAP1, TOP2B, SLC9A2, AP1G1, COIL, TBK1, KLHL12, PRKAR1A, SCYL2, INTS2, STRBP, TRIQK, PPP6C, RPS6KB1, CAND1, TRIM37, MIER3, ZFP62,
VAPB, HIPK1, HMGN1, CLTC, PPM1A, SLC35A1, SKA2, HEATR6, APPBP2, PLEKHF2, ATXN7L3B, SPOPL, ZNF664, GLE1, PDIK1L, TADA1, TAF7, MBTD1, SNX4, RC3H2, RBM12B, RBAK, RNF139, TLK2, TSTD2,
ZMYND11, ALG10, ZMYM2, CDYL2, C3orf38, EXOC6, UBE4A, KANSL2, SRSF1, MED13, NCOA3, STYX, FAM120AOS, ANKRD18EP, NRAS, SOCS4, ZNF572, HLTF, RPE, USP32, ZFP1, NELFCD, CREBZF, ARID2, PRELID3B,
DCUN1D1, NOL11, VEZF1, CPNE3, PPP6R3, SIKE1, GRHL2, SMG8, DCP2, AZIN1, ZDHHC20, NBN, B3GALNT1, TRAPPC6B, SPTSSB, PAPOLA, ISOC1, WDR5B, CMTR2, RAD23B, RRN3, PSMD6, THUMPD3, TAF9B, UBFD1,
SLC25A36, DPY19L4, CTCF, PRMT6, MYO5C, CGGBP1, GAPVD1, SMARCD2, USP10, RAB14, BRIP1, DYNLL2, ADAT1, FYTTD1, ZNF140, GPHRB, TRAFD1, CPSF6, CCDC117, CHURC1, ZNF138, ATP9A, ABITRAM, LARP4, NRCAM,
FAM199X, SUDS3, ZSCAN32, XPO1, TUBD1, ATP6V1G1, ZBTB1, BCAS2, ATMIN, TOPBP1, CSDE1, RAD54B, OPA1, DAZAP2, RAB22A, SENP1, FOXA1, TMEM106C, BAG5, ACAP2, DDX42, NMD3, SLC25A24, MTMR4, STX17,
HENMT1, RP11-27I1.4, RMDN1, ZNF627, ZNF217, RP3-382I10.7, NUDT12, CEP15, KMT5B, ARPP19, SLC44A1, PPP1R15B, SLC38A1, MAP4K3, IST1, FBXW2, OXR1, TDRKH, GOLGA1, ZNF816, TMED8, CERS2, MON2, KDM5B, IREB2,
SPIN3, SUCO, RFWD3, CCDC47, AAGAB, DPM1, ZNF443, OSGIN2, VPS8, EIF4B, HSDL1, NCAM2, TDG, PCMTD2, PPM1D, GPD1L, GPR160, GSKIP, POLE3, MATR3, TBC1D30, PDS5B, RNF13, ANAPC13, HNRNPH2,
PHOSPHO2, BCAS3, VIPAS39, GID8, ZDHHC23, THOC7, CCNT1, ZC3H11A, GNPNAT1, MREG, MPP7, LMBRD2, FTSJ3, ATPSCKMT, PSMD12, ZBTB33, NUP160, PLS1, VPS45, EPB41L5, PTBP3, ZNF410, ALKBH1, PRKAB2, GSPT1,
SELENOT, DDX6, ZNF75D, LYSMD3, MKS1, DSCAM, DCLRE1B, JPT2, NEDD1, RAB5A, VTI1B, NSF, GLCCI1, ZNF510, UGDH, EAF1, E2F6, FUBP3, PHTF2, DCAF7, UBA5, DNAJC13, ANKIB1, PPM1L, MBTPS1,
TASP1, ARL8B, TMEM64, CBLL1, ASB7, ZNF24, COMMD10, DICER1, JADE3, SLC39A9, XPOT, MBD4, SKIC8, ZNF174, MOB1A, FAM91A1, PPP1R2, SYNJ2BP, SMIM14, ARL6IP1, USP7, GPBP1, DMXL2, DHX9, SET,
PIK3CB, PIK3R4, PPP1R3D, PRIM1, FAM217B, ZNF845, CACNG4, RNFT1, LYPLA1, AGGF1, CNOT11, ARMC8, ZBTB41, TYW2, RPAP3, GTF3C4, PFDN4, HECTD1, SP1, SCAMP1, WDR88, STAG1, TDH, TSPYL4, BBS10

Transcription factor: ZBTB26 (zinc finger and BTB domain containing 26)
